Organism: Xenopus tropicalis
Source: Gene Ontology annotations
Aspect: molecular function
Evidence codes: IBA biological aspect of ancestor; IEA electronic annotation; ISS sequence or structural similarity

Genes annotated directly (7):
- slc30a7: enables, IEA; ISS; IBA
- LOC613053: enables, IEA
- slc39a12: enables, ISS; IBA
- slc39a11 (solute carrier family 39 member 11): enables, ISS; IBA
- slc39a9 (solute carrier family 39 member 9): enables, ISS
- slc30a6: enables, IEA
- slc39a14: enables, ISS; IBA

Genes annotated directly: enables, IEA; IBA (4):
- slc30a4
- slc30a5
- slc30a3
- slc30a8

Genes annotated directly: enables, IBA (15):
- slc39a5
- slc39a1 (solute carrier family 39 member 1)
- slc39a4
- slc39a3 (solute carrier family 39 member 3)
- slc39a2
- slc39a8
- slc39a1l (solute carrier family 39 member 1 like)
- LOC101730999
- slc39a10 (solute carrier family 39 member 10)
- slc39a6
- slc30a1 (solute carrier family 30 member 1)
- slc30a2 (solute carrier family 30 member 2)
- slc39a7 (solute carrier family 39 member 7)
- slc39a13
- slc30a10 (solute carrier family 30 member 10)

GO term: zinc ion transmembrane transporter activity
Enables the transfer of zinc (Zn) ions from one side of a membrane to the other.
Identifier: GO:0005385
Parent terms: is a transition metal ion transmembrane transporter activity
Child terms with annotated genes: zinc efflux transmembrane transporter activity (1); zinc:proton antiporter activity (2)
